Organism: Homo sapiens
Source: ChIP-Atlas target genes
Method: ChIP-seq peaks within 1 kb of the transcription start site, averaged over public experiments; at most 1,000 genes are listed

Genes ranked by mean peak score (86):
WDR74, POLDIP3, SIRT4, DNAJB4, C12orf57, H2BC4, H2AC6, CCDC80, H2BC5, H4C5, H4C11, H1-2, H2BC12, H2AC12, HEXIM1, H2BC8, H4C8, H2BC11, H2AC11, USP17L5, USP17L30, USP17L29, USP17L28, USP17L27, USP17L26,
USP17L25, USP17L24, PARP2, H4C6, H3C15, H3C14, H2AC19, H2AC18, FAM53C, CDC25C, NPAS4, FSCN1, SCRIB, SCAMP3, AKAP8, TRAF7, CALM2, CHMP2A, ING1, ID4, SRSF7, H3C2, TUBB, ILF2, H3C13,
H2BC18, CSKMT, C11orf98, ZBTB4, RPL12, RMI1, POLR2A, LRSAM1, HNRNPK, PPP6R3, H3C8, RHOBTB1, PFKFB3, CCNI, NAT10, FLOT1, KANK1, H2AC16, H2BC21, H2AC20, TTI2, SETD5, PPIA, LENG9, AMOTL2,
DDX5, RAD23A, EDC4, BCLAF1, KLF7, DNAJB14, ABCA7, SRSF3, HOXA10, POU5F1B, POU5F1

Factor: CDX4 (caudal type homeobox 4)
